GO term: neuroblast differentiation
Species: Macaca mulatta
Database: Gene Ontology annotations
Description: The process in which a relatively unspecialized cell acquires specialized features of a neuroblast. There are at least four stages through which the pluripotent cells of epiblast or blastula become neuroblasts.
Identifier: GO:0014016
Parent terms: is a cell differentiation; part of generation of neurons
Aspect: biological process
Evidence codes: IBA biological aspect of ancestor; IEA electronic annotation

Genes annotated directly (2):
- SIX3 (SIX homeobox 3): involved in, IEA
- TAFA1 (TAFA chemokine like family member 1): involved in, IBA; IEA
